# nucleotide transmembrane transport

Organism: Danio rerio
Source: Gene Ontology annotations
Aspect: biological process
Evidence codes: IEA electronic annotation

The directed movement of nucleotide across a membrane.

Genes annotated directly (1):
- slc25a17 (solute carrier family 25 member 17): involved in, IEA

Further genes annotated to more specific terms (12):
- slc25a36a (solute carrier family 25 member 36a)
- slc25a33 (solute carrier family 25 member 33)
- si:zfos-323e3.4 (si:zfos-323e3.4)
- shoc2 (SHOC2 leucine rich repeat scaffold protein)
- slc25a17l (solute carrier family 25 member 17-like)
- slc25a23b (solute carrier family 25 member 23b)
- slc25a24 (solute carrier family 25 member 24)
- slc25a36b (solute carrier family 25 member 36b)
- lrrc8ab (leucine rich repeat containing 8 VRAC subunit Ab)
- si:dkey-251i10.1 (si:dkey-251i10.1)
- lrrc8c (leucine rich repeat containing 8 VRAC subunit C)
- slc25a51b (solute carrier family 25 member 51b)

Identifier: GO:1901679
Synonyms: nucleotide membrane transport
Parent terms: is a nucleotide transport; is a transmembrane transport
Child terms with annotated genes: FAD transmembrane transport (2); NAD transmembrane transport (3); mitochondrial ADP transmembrane transport (2); guanine nucleotide transmembrane transport (4); pyrimidine nucleotide import into mitochondrion (3); mitochondrial ATP transmembrane transport (4)
